wide pore channel activity (GO:0022829)
Homo sapiens, miEAA, GO Annotations indirect mature

microRNAs (7):
hsa-miR-383-3p hsa-miR-26b-5p hsa-miR-4284 hsa-miR-7977 hsa-miR-24-3p hsa-miR-564 hsa-miR-1-3p
